Organism: Gallus gallus
Source: miEAA, miRBase Seed family mature

microRNAs (1):
- gga-miR-26a-3p

microRNA set: CUAUUCU
